Ruboxistaurin
Homo sapiens, DSigDB

Evidence: ChEMBL activity

Targets (1):
- BAD (BCL2 associated agonist of cell death)
